microRNA set: GO0050957 equilibrioception
Species: Mus musculus
Database: miEAA, miRWalk GO mature

microRNAs (1):
mmu-miR-223-3p
